# PMC2972203__F8

Organism: Homo sapiens
Source: Harmonizome dataset PFOCR Pathway Figure Associations 2023
Set type: pathway

Reverse-Phase Phosphoproteome Analysis of Signaling Pathways Induced by Rift Valley Fever Virus in Human Small Airway Epithelial Cells (Pathway Figure Optical Character Recognition, )

Genes (8):
- ATF2 (activating transcription factor 2)
- BAD (BCL2 associated agonist of cell death)
- BID (BH3 interacting domain death agonist)
- ELK1 (ETS transcription factor ELK1)
- IRS1 (insulin receptor substrate 1)
- STAT1 (signal transducer and activator of transcription 1)
- STAT3 (signal transducer and activator of transcription 3)
- XIAP (X-linked inhibitor of apoptosis)

Study: PMC2972203
Link: https://pfocr.wikipathways.org/figures/PMC2972203__F8.html
